microRNA set: KLF14
Species: Homo sapiens
Database: miEAA, NPInter mature

microRNAs (3):
- hsa-miR-16-1-3p
- hsa-miR-30d-3p
- hsa-miR-378a-5p
